Organism: Homo sapiens
Source: Probes & Drugs

Targets (5):
- HTR2A (5-hydroxytryptamine receptor 2A): biochemical pActivity 7.0
- HTR2C (5-hydroxytryptamine receptor 2C): biochemical pActivity 6.85
- ADRA2B (adrenoceptor alpha 2B): biochemical pActivity 6.08
- ADRA2A (adrenoceptor alpha 2A): biochemical pActivity 6.08
- ADRA2C (adrenoceptor alpha 2C): biochemical pActivity 6.08

Compound: PD182627
